Gene set: Megakaryocyte Erythroid cell:Undefined
Species: Homo sapiens
Database: Enrichr library CellMarker Augmented 2021
Set type: marker genes of a cell type
Resource: http://biocc.hrbmu.edu.cn/CellMarker/

Genes (90):
- GZMA (granzyme A)
- IL6R (interleukin 6 receptor)
- IL2RB (interleukin 2 receptor subunit beta)
- APOE (apolipoprotein E)
- ITGAX (integrin subunit alpha X)
- CXCR5 (C-X-C motif chemokine receptor 5)
- CD1A (CD1a molecule)
- KLRD1 (killer cell lectin like receptor D1)
- CD80 (CD80 molecule)
- LRRC36 (leucine rich repeat containing 36)
- CD1D (CD1d molecule)
- CD79A (CD79a molecule)
- PDCD1 (programmed cell death 1)
- ANPEP (alanyl aminopeptidase, membrane)
- CD244 (CD244 molecule)
- CD3G (CD3 gamma subunit of T-cell receptor complex)
- PTGDR2 (prostaglandin D2 receptor 2)
- CD3D (CD3 delta subunit of T-cell receptor complex)
- CD68 (CD68 molecule)
- CD34 (CD34 molecule)
- CD8A (CD8 subunit alpha)
- SPN (sialophorin)
- PTPRC (protein tyrosine phosphatase receptor type C)
- SELL (selectin L)
- CCR8 (C-C motif chemokine receptor 8)
- KLRB1 (killer cell lectin like receptor B1)
- ZAP70 (zeta chain of T cell receptor associated protein kinase 70)
- GZMB (granzyme B)
- TRB (T cell receptor beta locus)
- CCR2 (C-C motif chemokine receptor 2)
- IL6ST (interleukin 6 cytokine family signal transducer)
- CD48 (CD48 molecule)
- CCR6 (C-C motif chemokine receptor 6)
- FCER2 (Fc epsilon receptor II)
- CD84 (CD84 molecule)
- MME (membrane metalloendopeptidase)
- CD27 (CD27 molecule)
- PDGFRB (platelet derived growth factor receptor beta)
- SELE (selectin E)
- NT5E (5'-nucleotidase ecto)
- CD4 (CD4 molecule)
- CCR4 (C-C motif chemokine receptor 4)
- TRD (T cell receptor delta locus)
- CD38 (CD38 molecule)
- CCR10 (C-C motif chemokine receptor 10)
- CD9 (CD9 molecule)
- IL2RA (interleukin 2 receptor subunit alpha)
- ICOS (inducible T cell costimulator)
- FLT3 (fms related receptor tyrosine kinase 3)
- FASLG (Fas ligand)
- CD86 (CD86 molecule)
- ITGA4 (integrin subunit alpha 4)
- IL12RB1 (interleukin 12 receptor subunit beta 1)
- CD81 (CD81 molecule)
- KLRC1 (killer cell lectin like receptor C1)
- KLRK1 (killer cell lectin like receptor K1)
- IL17RA (interleukin 17 receptor A)
- PDGFRA (platelet derived growth factor receptor alpha)
- IL21R (interleukin 21 receptor)
- CCR3 (C-C motif chemokine receptor 3)
- ITGAE (integrin subunit alpha E)
- CTLA4 (cytotoxic T-lymphocyte associated protein 4)
- IL33R (interleukin 33 receptor)
- IL9 (interleukin 9)
- CD160 (CD160 molecule)
- ENTPD1 (ectonucleoside triphosphate diphosphohydrolase 1)
- IL13RA1 (interleukin 13 receptor subunit alpha 1)
- CD7 (CD7 molecule)
- NCAM1 (neural cell adhesion molecule 1)
- CD3E (CD3 epsilon subunit of T-cell receptor complex)
- CD1C (CD1c molecule)
- CD2 (CD2 molecule)
- IL7R (interleukin 7 receptor)
- CD200 (CD200 molecule)
- SELP (selectin P)
- TRA (T cell receptor alpha locus)
- FCGR3A (Fc gamma receptor IIIa)
- CD69 (CD69 molecule)
- NRP1 (neuropilin 1)
- ITGAM (integrin subunit alpha M)
- CD200R1 (CD200 receptor 1)
- CD83 (CD83 molecule)
- CD5 (CD5 molecule)
- PECAM1 (platelet and endothelial cell adhesion molecule 1)
- CCR5 (C-C motif chemokine receptor 5)
- FCGR3B (Fc gamma receptor IIIb)
- LY9 (lymphocyte antigen 9)
- KLRG1 (killer cell lectin like receptor G1)
- TRG (T cell receptor gamma locus)
- CXCR3 (C-X-C motif chemokine receptor 3)
